RELA (RELA proto-oncogene, NF-kB subunit)
Homo sapiens, ChEA3 tissue library, colon

Content: genes co-expressed with the factor in samples of this tissue

Co-expressed genes (300):
CIC, ATXN2L, PRKACA, ARHGDIA, FBRS, SF1, GRINA, TBC1D25, ZDHHC8, HDAC7, CRTC2, MLLT1, CNOT3, PRR14, RAB35, CTDNEP1, SETD1A, ZYX, GSK3A, RIPOR1, ERF, PLEKHM2, BAG6, WBP2, SIN3B,
SCYL1, NFKB2, PHC2, ATN1, TGFB1, GNAI2, FLOT1, PPP6R1, HSF1, PHF1, PXN, EML3, WIZ, FZR1, TMEM109, PIP5K1C, VPS37C, SLC39A13, PACS1, SF3A1, PCBP1, SKI, PRR12, ZNF384, MED15,
BCKDK, RNH1, CAMTA2, LTBP3, TRIM8, SHC1, MAP3K11, PRRC2A, CRTC1, FBRSL1, FURIN, ULK1, CSNK1D, ZMIZ2, BICRA, VEGFB, CYB5R3, EMD, GRAMD1A, SH3GL1, DLGAP4, BRD4, SEC14L1, ZNF865, CCDC97,
REXO1, FPGS, RING1, PRKD2, SUFU, MBD6, MAP1S, A4GALT, LMF2, IQSEC1, CDC25B, KLF16, ORAI1, MSN, RAB5C, CDC42EP1, STRN4, SSBP4, TMEM256-PLSCR3, ZNF512B, BAX, CAPNS1, SART1, NFATC1, CCNK,
NPRL3, AMDHD2, RNF31, SZRD1, STING1, TMEM259, SLC25A28, ATP13A1, USF2, MLF2, FKBP1A, PTOV1, RELB, TESK1, SH3TC1, KMT2B, MAP2K7, RARA, ACTR1A, SNRNP70, SHISA4, PNPLA6, FLII, CSNK1G2, LDB1,
RGL2, TTYH3, MAF1, TAF1C, PBX2, PLPPR2, GPX1, MBOAT7, CIZ1, TNK2, SEPTIN9, POFUT2, ATP6V0C, OGFR, PPP1R18, MAPK11, LSM10, RHBDF2, MAP3K3, TMEM184B, C11orf68, CLCN7, FHOD1, TRAPPC1, CLASRP,
HNRNPUL1, GIT1, GNB2, FLOT2, ITPRIP, VAMP2, FUS, PIM3, OTUD5, PITPNM2, MGAT1, BCL9L, TAF6, ECE1, STK25, RNF44, CSNK2B, GAS2L1, DVL3, CDIPT, UBE2J2, RGCC, NECTIN2, CMTM3, ACD,
DGKZ, INPPL1, DCAF15, RFX1, RXRB, GNA12, NR1H2, FAM89B, FHIP2B, NRBP1, MAP3K6, CNN2, DAXX, MGRN1, SLC44A2, CDK11B, NCOR2, TUBB6, ARPC1B, SYMPK, TRAF7, TYK2, SRF, DUSP7, RASSF1,
SDF4, TBC1D10B, YIPF3, MRTFA, RASA3, PPP1R16B, MOGS, RUSF1, MXD4, SORBS3, ANKRD52, ZNF76, RHOT2, TFE3, CHERP, UBXN6, MFNG, DENND4B, TBKBP1, MAP2K3, CDC37, RAPGEF1, SF3B4, PLXND1, AHDC1,
RAB1B, PKN1, AC255361.1, RTL8C, ANAPC2, RNPEPL1, ELK3, POM121, YJU2, ANXA5, ATF6B, ARRDC2, UBE2R2, PPP2R5B, MYPOP, PCNX3, ARAP3, STRADA, SETD1B, ZFAND3, COL18A1, EEFSEC, SOX18, TAF6L, SELENON,
WASF2, PLD2, CALHM2, TSC22D4, ZFP36L1, SOX12, SRM, GDI1, TEAD2, NACC1, S1PR1, DPP7, TBC1D17, SHKBP1, MYO9B, RAI1, ZC3H7B, DEF8, SYNGAP1, SCAMP4, MIDN, CCND3, LZTR1, DNASE1L1, UBXN1,
SIPA1, HHEX, POLR2A, POM121C, AP2A1, PDE4A, AP5Z1, SHARPIN, HDAC10, FLYWCH1, PLEKHO2, SMARCB1, U2AF2, MARVELD1, PLBD2, PRKCSH, DYSF, NDOR1, TBC1D13, PNKP, MAP3K10, ATG9A, MEN1, CPSF7, GNB1
